Relations of Homo sapiens MTREX in curated interaction databases, through Pathway Commons

MTREX interacts with AIM2 (IntAct/BioGRID) [PMID 25665578]; ANKMY2 (BioGRID) [PMID 26344197]; AR (BioGRID) [PMID 35785414]; ARHGAP24 (BioGRID) [PMID 36168627]; ATF1 (BioGRID) [PMID 29884807]; ATG16L1 (BioGRID) [PMID 30196744]; ATP6V1B2 (BioGRID) [PMID 35831314]; B2M (IntAct) [PMID 28169297]; BIRC3 (BioGRID) [PMID 30948266]; BMI1 (BioGRID) [PMID 24457600]; BOD1L1 (IntAct/BioGRID) [PMID 26496610]; BRD4 (BioGRID) [PMID 32416067]; BTBD8 (IntAct/BioGRID) [PMID 26496610]; BUB1B (IntAct/BioGRID) [PMID 25852190]; C1D (IntAct/BioGRID) [PMID 28514442, 33961781]; C9orf78 (BioGRID) [PMID 35241646]; CAND1 (BioGRID) [PMID 21145461]; CAPN1 (BioGRID) [PMID 26344197]; CAPN11 (BioGRID) [PMID 26344197]; CCNF (BioGRID) [PMID 33729478, 36114006]; CDC5L (IntAct/BioGRID) [PMID 20467437]; CEP63 (IntAct) [PMID 35709258]; CFTR (IntAct) [PMID 36012204]; CHD3 (BioGRID) [PMID 28977666]; CHD4 (BioGRID) [PMID 28977666].
MTREX interacts with CIT (BioGRID) [PMID 31586073]; CLK2 (IntAct/BioGRID) [PMID 23602568]; COMMD2 (BioGRID) [PMID 35271311]; COMMD4 (BioGRID) [PMID 35271311]; COPS5 (BioGRID) [PMID 21145461]; CPSF6 (BioGRID) [PMID 35271311]; CSE1L (BioGRID) [PMID 26344197]; CSNK2A1 (BioGRID) [PMID 35271311]; CSNK2B (BioGRID) [PMID 35271311]; CTPS1 (BioGRID) [PMID 26344197]; CUL1 (BioGRID) [PMID 21145461]; CUL3 (BioGRID) [PMID 21145461, 35563538]; CUL7 (BioGRID) [PMID 31343991]; CWC27 (BioGRID) [PMID 22939629]; CYLD (BioGRID) [PMID 31067453]; DBR1 (BioGRID) [PMID 26344197]; DDRGK1 (BioGRID) [PMID 32807901]; DDX21 (BioGRID) [PMID 35271311]; DDX5 (BioGRID) [PMID 26344197]; DHX15 (BioGRID) [PMID 26344197]; DHX38 (BioGRID) [PMID 26344197]; DHX8 (BioGRID) [PMID 34079125]; DHX9 (BioGRID) [PMID 35271311]; DIS3 (BioGRID/HPRD) [PMID 11719186, 20531386]; DIS3L (BioGRID) [PMID 20531386, 24981860].
MTREX interacts with DOHH (BioGRID) [PMID 26344197]; DOT1L (BioGRID) [PMID 35850772]; DROSHA (BioGRID) [PMID 24778252]; E2F4 (BioGRID) [PMID 35253629]; EED (BioGRID) [PMID 24457600]; EFL1 (BioGRID) [PMID 26344197]; EFTUD2 (BioGRID) [PMID 28515276]; EIF3H (BioGRID) [PMID 26344197]; EIF4A3 (BioGRID) [PMID 26344197]; EIF4E2 (BioGRID) [PMID 24981860]; EIF4G1 (BioGRID) [PMID 26344197]; EP300 (BioGRID) [PMID 33742100]; ESR1 (IntAct/BioGRID) [PMID 31527615]; EXOSC1 (IntAct/BioGRID/HPRD) [PMID 11719186, 24981860, 26496610, 35831314]; EXOSC10 (IntAct/BioGRID/HPRD) [PMID 11719186, 17412707, 24981860, 26344197, 29395067, 35831314]; EXOSC2 (IntAct/BioGRID/HPRD) [PMID 11719186, 24981860, 33961781, 35831314]; EXOSC3 (IntAct/BioGRID/HPRD) [PMID 11719186, 24981860, 26186194, 28514442, 33961781, 35831314]; EXOSC4 (IntAct/BioGRID/HPRD) [PMID 11719186, 20531386, 24981860, 33961781, 35831314]; EXOSC5 (IntAct/BioGRID/HPRD) [PMID 11719186, 24981860, 26496610, 33961781, 35831314]; EXOSC6 (BIND/BioGRID/HPRD) [PMID 11719186, 15231747, 24981860]; EXOSC7 (IntAct/BioGRID/HPRD) [PMID 11719186, 24981860, 26186194, 28514442, 33961781, 35831314]; EXOSC8 (BioGRID/HPRD) [PMID 11719186, 24981860, 26186194, 35831314]; EXOSC9 (BioGRID/HPRD) [PMID 11719186, 24981860, 35831314]; FAM107A (BioGRID) [PMID 28604741]; FANCD2 (BioGRID) [PMID 31180492].
MTREX interacts with FOXA1 (BioGRID) [PMID 27926873]; FUS (IntAct/BioGRID) [PMID 27460707, 29884807]; FZR1 (BioGRID) [PMID 33306668]; GABARAP (IntAct) [PMID 20562859]; GBA1 (IntAct/BioGRID) [PMID 26496610]; GIGYF2 (BioGRID) [PMID 24981860]; GLDC (BioGRID) [PMID 34244482]; GRAMD4 (BioGRID) [PMID 34841685]; GRK5 (BioGRID) [PMID 22952844]; GRWD1 (BioGRID) [PMID 29991511]; H4C1 (BioGRID) [PMID 30804502]; H4C11 (BioGRID) [PMID 30804502]; H4C12 (BioGRID) [PMID 30804502]; H4C13 (BioGRID) [PMID 30804502]; H4C14 (BioGRID) [PMID 30804502]; H4C15 (BioGRID) [PMID 30804502]; H4C16 (BioGRID) [PMID 30804502]; H4C2 (BioGRID) [PMID 30804502]; H4C3 (BioGRID) [PMID 30804502]; H4C4 (BioGRID) [PMID 30804502]; H4C5 (BioGRID) [PMID 30804502]; H4C6 (BioGRID) [PMID 30804502]; H4C8 (BioGRID) [PMID 30804502]; H4C9 (BioGRID) [PMID 30804502]; HBS1L (BioGRID) [PMID 24981860].
MTREX interacts with HDLBP (BioGRID) [PMID 36244648]; HIF1AN (BioGRID) [PMID 31299612]; HNRNPL (BioGRID) [PMID 35271311]; HSP90AA1 (IntAct/BioGRID) [PMID 26496610]; IFI16 (IntAct/BioGRID) [PMID 25665578, 25693804, 31665637]; IGHA1 (IntAct) [PMID 15174051]; JUN (IntAct) [PMID 25609649]; KBTBD4 (BioGRID) [PMID 33417871]; KIF14 (BioGRID) [PMID 31586073]; KIF2C (BioGRID) [PMID 26344197]; LIG1 (BioGRID) [PMID 26344197]; LIN28A (IntAct) [PMID 34816099]; LRRK2 (IntAct) [PMID 31046837]; MAPK11 (IntAct) [PMID 14676314]; MAPRE1 (IntAct) [PMID 26496610]; MATR3 (BioGRID) [PMID 29884807]; MCM9 (BioGRID) [PMID 26300262, 26870752]; MECOM (BioGRID) [PMID 30462309]; MEN1 (BioGRID) [PMID 35850772]; MEPCE (BioGRID) [PMID 29845934]; METTL13 (BioGRID) [PMID 26344197]; METTL14 (BioGRID) [PMID 36597993]; MIB1 (BioGRID) [PMID 31462741]; MNDA (IntAct/BioGRID) [PMID 25665578]; MOB3C (BioGRID) [PMID 37536630].
MTREX interacts with MPHOSPH6 (BIND/IntAct/BioGRID/HPRD) [PMID 15231747, 17412707, 24981860, 33961781, 35831314]; MTDH (IntAct/BioGRID) [PMID 34591612]; MYC (BioGRID) [PMID 29467282, 30415952, 35013218, 36424410]; MYCN (BioGRID) [PMID 35013218]; MZT1 (IntAct/BioGRID) [PMID 26496610]; NCBP1 (IntAct/BioGRID) [PMID 26496610, 32960270]; NCBP2 (IntAct/BioGRID) [PMID 26496610, 32960270]; NCL (BioGRID) [PMID 27049334]; NFX1 (BioGRID) [PMID 31059266]; NLE1 (BioGRID) [PMID 26344197]; NOP2 (BioGRID) [PMID 26344197]; NR2C2 (BioGRID) [PMID 30463901]; NSD2 (BioGRID) [PMID 24923560]; NTRK1 (BioGRID) [PMID 25921289]; NUDT21 (BioGRID) [PMID 22939629]; NUPR1 (BioGRID) [PMID 32780723]; OAS3 (IntAct/BioGRID) [PMID 30833792]; OBSL1 (BioGRID) [PMID 24711643, 31343991]; PABPC1 (BioGRID) [PMID 26344197]; PABPC4 (BioGRID) [PMID 26344197]; PALS2 (BioGRID/HPRD) [PMID 11719186, 15231747]; PARP1 (BioGRID) [PMID 35013556]; PBX2 (BIND/IntAct/HPRD) [PMID 14667819]; PLEKHA4 (BioGRID) [PMID 31091453]; PPIE (BioGRID) [PMID 27684187].
MTREX interacts with PPP1CC (BioGRID) [PMID 30344098]; PPP2R1A (IntAct/BioGRID) [PMID 19156129, 28330616]; PPP2R2A (IntAct/BioGRID) [PMID 19156129, 28330616]; PPP2R2B (IntAct/BioGRID) [PMID 19156129, 28330616]; PPP2R2D (IntAct/BioGRID) [PMID 19156129, 28330616, 28514442]; PRDM16 (BioGRID) [PMID 30462309]; PRKN (BioGRID) [PMID 35509820]; PRMT1 (BioGRID) [PMID 34728620]; PSMC2 (BioGRID) [PMID 35831314]; PSMD2 (BioGRID) [PMID 35831314]; PUM3 (BioGRID) [PMID 26344197]; RAB27A (IntAct/BioGRID) [PMID 30833792]; RAD21 (BioGRID) [PMID 22145905]; RBM11 (BioGRID) [PMID 26186194, 33961781]; RBM39 (BioGRID) [PMID 28302793]; RBM7 (IntAct/BioGRID) [PMID 24981860, 26186194, 26496610, 28514442, 33961781, 35271311]; RC3H1 (BioGRID) [PMID 30209976]; RC3H2 (BioGRID) [PMID 30209976]; RCHY1 (BioGRID) [PMID 34091597]; RECQL4 (BioGRID) [PMID 29229926]; RIOK1 (BioGRID) [PMID 21081503]; RNF126 (BioGRID) [PMID 26508657]; RNPS1 (BioGRID) [PMID 17353931]; RPA1 (BioGRID) [PMID 24332808]; RPA2 (BioGRID) [PMID 24332808].
MTREX interacts with RPA3 (BioGRID) [PMID 24332808]; RPL31 (BioGRID) [PMID 34079125]; RPL5 (BioGRID) [PMID 35271311]; RRP12 (BioGRID) [PMID 26344197]; RRS1 (BioGRID) [PMID 26344197]; SF3A1 (BioGRID) [PMID 22939629]; SIRT6 (BioGRID) [PMID 34244565]; SIRT7 (BioGRID) [PMID 22586326]; SKA3 (BioGRID) [PMID 33106477]; SKP2 (BioGRID) [PMID 26344197]; SNCA (IntAct/BioGRID) [PMID 26496610]; SNRNP40 (BioGRID) [PMID 37689310]; SNRNP70 (BioGRID) [PMID 29802200]; SNRPA (BioGRID) [PMID 35271311]; SNRPD2 (BioGRID) [PMID 22939629]; SNW1 (BioGRID) [PMID 22939629]; SOD1 (IntAct) [PMID 26496610]; SOX2 (IntAct/BioGRID) [PMID 23667531]; SP1 (HPRD) [PMID 14676314]; SSB (BioGRID) [PMID 35271311]; STIP1 (BioGRID) [PMID 33239621]; SYK (IntAct/BioGRID) [PMID 32707033]; SYVN1 (BioGRID) [PMID 33859984]; TAF10 (BioGRID) [PMID 17643375]; TAF15 (BioGRID) [PMID 29884807].
MTREX interacts with TARDBP (BioGRID) [PMID 20020773]; TBX5 (BioGRID) [PMID 35182466]; TERF2 (BioGRID) [PMID 20811636]; THOP1 (BioGRID) [PMID 24981860]; TIPARP (BioGRID) [PMID 35439318]; TOP1 (BioGRID) [PMID 35271311]; TP53 (BioGRID) [PMID 32807901]; TRIM28 (BioGRID) [PMID 29955894]; TRIM33 (BioGRID) [PMID 36261009]; TRIM67 (BioGRID) [PMID 36215168]; TRMT6 (BioGRID) [PMID 26344197]; TRMT61A (BioGRID) [PMID 26344197]; TTC27 (BioGRID) [PMID 26344197]; TXN (IntAct) [PMID 34237247]; UBE2O (BioGRID) [PMID 36273042]; UFL1 (BioGRID) [PMID 32807901]; UNK (BioGRID) [PMID 25737280]; UPF2 (BIND/IntAct/BioGRID/HPRD) [PMID 15231747]; USP11 (BioGRID) [PMID 36490346]; USP37 (BioGRID) [PMID 26299517]; USP7 (BioGRID) [PMID 36243803]; VCAM1 (IntAct) [PMID 22623428]; WWP2 (BioGRID) [PMID 31048545]; XPO1 (BioGRID) [PMID 26673895]; XRN1 (BIND/BioGRID/HPRD) [PMID 15231747].
MTREX interacts with YBX1 (BioGRID) [PMID 26344197]; YBX3 (BioGRID) [PMID 26344197]; YWHAB (IntAct/BioGRID) [PMID 24255178, 36931259]; YWHAE (IntAct/BioGRID) [PMID 36931259]; YWHAG (IntAct/BioGRID) [PMID 17353931, 36931259]; YWHAH (IntAct/BioGRID) [PMID 36931259]; YWHAQ (IntAct/BioGRID) [PMID 36931259]; YWHAZ (IntAct/BioGRID) [PMID 36931259]; ZC3H18 (IntAct/BioGRID) [PMID 29298432]; ZCCHC8 (IntAct/BioGRID) [PMID 16263084, 24981860, 27905398, 29844170, 35831314]; ZFC3H1 (IntAct/BioGRID) [PMID 26496610]; ZNF746 (BioGRID) [PMID 25315684]; ZRANB1 (BioGRID) [PMID 35944360].
MTREX is in a complex with ACIN1 (CORUM) [PMID 12226669]; ALYREF (CORUM) [PMID 11991638, 12226669]; AQR (CORUM) [PMID 11991638, 12226669]; BCAS2 (CORUM) [PMID 12226669]; BUD13 (CORUM) [PMID 12226669]; BUD31 (CORUM) [PMID 12226669]; CACTIN (CORUM) [PMID 11991638, 12226669]; CD2BP2 (CORUM) [PMID 12226669]; CDC40 (CORUM) [PMID 11991638, 12226669]; CDC5L (CORUM) [PMID 11991638, 12226669]; CDK12 (CORUM) [PMID 12226669]; CFAP20 (CORUM) [PMID 12226669]; CIRBP (CORUM) [PMID 12226669]; CPSF6 (CORUM) [PMID 12226669]; CRNKL1 (CORUM) [PMID 11991638, 12226669]; CTNNBL1 (CORUM) [PMID 12226669]; CWC15 (CORUM) [PMID 11991638, 12226669]; CWC22 (CORUM) [PMID 11991638, 12226669]; CWC27 (CORUM) [PMID 11991638]; DDX17 (CORUM) [PMID 12226669]; DDX23 (CORUM) [PMID 11991638, 12226669]; DDX39B (CORUM) [PMID 12226669]; DDX3X (CORUM) [PMID 12226669]; DDX41 (CORUM) [PMID 11991638, 12226669]; DDX46 (CORUM) [PMID 12226669].
MTREX is in a complex with DDX5 (CORUM) [PMID 11991638, 12226669]; DHX15 (CORUM) [PMID 12226669]; DHX16 (CORUM) [PMID 12226669]; DHX35 (CORUM) [PMID 11991638]; DHX38 (CORUM) [PMID 11991638, 12226669]; DHX8 (CORUM) [PMID 11991638, 12226669]; DHX9 (CORUM) [PMID 12226669]; DNAJC8 (CORUM) [PMID 12226669]; EFTUD2 (CORUM) [PMID 11991638, 12226669]; EIF4A3 (CORUM) [PMID 11991638, 12226669]; ESS2 (CORUM) [PMID 11991638, 12226669]; FRG1 (CORUM) [PMID 11991638]; GPATCH1 (CORUM) [PMID 11991638]; HNRNPA1 (CORUM) [PMID 11991638]; HNRNPA2B1 (CORUM) [PMID 11991638]; HNRNPA3 (CORUM) [PMID 11991638]; HNRNPC (CORUM) [PMID 11991638]; HNRNPF (CORUM) [PMID 11991638]; HNRNPH1 (CORUM) [PMID 11991638]; HNRNPK (CORUM) [PMID 11991638]; HNRNPM (CORUM) [PMID 11991638]; HNRNPR (CORUM) [PMID 11991638]; HNRNPU (CORUM) [PMID 11991638]; HTATSF1 (CORUM) [PMID 12226669]; IGF2BP3 (CORUM) [PMID 12226669].
MTREX is in a complex with IK (CORUM) [PMID 12226669]; ISY1 (CORUM) [PMID 11991638, 12226669]; LSM2 (CORUM) [PMID 11991638, 12226669]; LSM3 (CORUM) [PMID 11991638, 12226669]; LSM4 (CORUM) [PMID 12226669]; LSM6 (CORUM) [PMID 12226669]; LSM7 (CORUM) [PMID 12226669]; LUC7L3 (CORUM) [PMID 12226669]; MAGOH (CORUM) [PMID 11991638, 12226669]; MFAP1 (CORUM) [PMID 12226669]; MOV10 (CORUM) [PMID 12226669]; NCBP1 (CORUM) [PMID 12226669]; NCBP2 (CORUM) [PMID 12226669]; NUDT21 (CORUM) [PMID 12226669]; PABPC1 (CORUM) [PMID 11991638, 12226669]; PABPN1 (IntAct) [PMID 14681455, 31950173, 35048984]; PAXBP1 (CORUM) [PMID 12226669]; PLRG1 (CORUM) [PMID 11991638, 12226669]; PNN (CORUM) [PMID 11991638]; PPIE (CORUM) [PMID 11991638, 12226669]; PPIH (CORUM) [PMID 12226669]; PPIL1 (CORUM) [PMID 11991638, 12226669]; PPIL2 (CORUM) [PMID 12226669]; PPIL3 (CORUM) [PMID 11991638, 12226669]; PPM1G (CORUM) [PMID 12226669].
MTREX is in a complex with PPWD1 (CORUM) [PMID 11991638, 12226669]; PRP4K (CORUM) [PMID 11991638, 12226669]; PRPF18 (CORUM) [PMID 12226669]; PRPF19 (CORUM) [PMID 11991638, 12226669]; PRPF3 (CORUM) [PMID 12226669]; PRPF31 (CORUM) [PMID 12226669]; PRPF4 (CORUM) [PMID 12226669]; PRPF40A (CORUM) [PMID 12226669]; PRPF6 (CORUM) [PMID 11991638, 12226669]; PRPF8 (CORUM) [PMID 11991638, 12226669]; PUF60 (CORUM) [PMID 12226669]; RALY (CORUM) [PMID 11991638]; RBM15 (CORUM) [PMID 12226669]; RBM17 (CORUM) [PMID 12226669]; RBM22 (CORUM) [PMID 11991638, 12226669]; RBM25 (CORUM) [PMID 12226669]; RBM26 (IntAct) [PMID 14681455, 31950173, 35048984]; RBM27 (IntAct) [PMID 14681455, 31950173, 35048984]; RBM39 (CORUM) [PMID 12226669]; RBM7 (IntAct/CORUM) [PMID 14681455, 21855801, 27905398]; RBM8A (CORUM) [PMID 11991638, 12226669]; RBMX (CORUM) [PMID 11991638]; RNPS1 (CORUM) [PMID 12226669]; SART1 (CORUM) [PMID 11991638, 12226669]; SF1 (CORUM) [PMID 12226669].
MTREX is in a complex with SF3A1 (CORUM) [PMID 11991638, 12226669]; SF3A2 (CORUM) [PMID 11991638, 12226669]; SF3A3 (CORUM) [PMID 11991638, 12226669]; SF3B1 (CORUM) [PMID 11991638, 12226669]; SF3B2 (CORUM) [PMID 11991638, 12226669]; SF3B3 (CORUM) [PMID 11991638, 12226669]; SF3B4 (CORUM) [PMID 12226669]; SF3B6 (CORUM) [PMID 12226669]; SLU7 (CORUM) [PMID 11991638, 12226669]; SMNDC1 (CORUM) [PMID 12226669]; SMU1 (CORUM) [PMID 12226669]; SNRNP200 (CORUM) [PMID 11991638, 12226669]; SNRNP27 (CORUM) [PMID 12226669]; SNRNP40 (CORUM) [PMID 11991638, 12226669]; SNRNP70 (CORUM) [PMID 12226669]; SNRPA (CORUM) [PMID 12226669]; SNRPA1 (CORUM) [PMID 11991638, 12226669]; SNRPB (CORUM) [PMID 11991638, 12226669]; SNRPB2 (CORUM) [PMID 11991638, 12226669]; SNRPC (CORUM) [PMID 12226669]; SNRPD1 (CORUM) [PMID 11991638, 12226669]; SNRPD2 (CORUM) [PMID 11991638, 12226669]; SNRPD3 (CORUM) [PMID 11991638, 12226669]; SNRPE (CORUM) [PMID 11991638, 12226669]; SNRPF (CORUM) [PMID 11991638, 12226669].
MTREX is in a complex with SNRPG (CORUM) [PMID 11991638, 12226669]; SNU13 (CORUM) [PMID 12226669]; SNW1 (CORUM) [PMID 11991638, 12226669]; SPEN (CORUM) [PMID 12226669]; SRRM1 (CORUM) [PMID 11991638, 12226669]; SRRM2 (CORUM) [PMID 11991638, 12226669]; SRRT (CORUM) [PMID 12226669]; SRSF1 (CORUM) [PMID 11991638, 12226669]; SRSF11 (CORUM) [PMID 12226669]; SRSF2 (CORUM) [PMID 12226669]; SRSF3 (CORUM) [PMID 12226669]; SRSF4 (CORUM) [PMID 12226669]; SRSF5 (CORUM) [PMID 12226669]; SRSF6 (CORUM) [PMID 12226669]; SRSF7 (CORUM) [PMID 12226669]; SRSF9 (CORUM) [PMID 12226669]; SYF2 (CORUM) [PMID 11991638, 12226669]; SYNCRIP (CORUM) [PMID 11991638]; TCERG1 (CORUM) [PMID 12226669]; TENT4A (IntAct) [PMID 14681455, 21855801]; TENT4B (IntAct) [PMID 14681455, 21855801]; TFIP11 (CORUM) [PMID 11991638, 12226669]; THOC1 (CORUM) [PMID 12226669]; THOC2 (CORUM) [PMID 12226669]; THOC3 (CORUM) [PMID 12226669].
MTREX is in a complex with THOC5 (CORUM) [PMID 12226669]; THOC6 (CORUM) [PMID 12226669]; THOC7 (CORUM) [PMID 12226669]; TRA2B (CORUM) [PMID 12226669]; TRIR (CORUM) [PMID 12226669]; TXNL4A (CORUM) [PMID 12226669]; U2AF1 (CORUM) [PMID 11991638, 12226669]; U2AF2 (CORUM) [PMID 12226669]; U2SURP (CORUM) [PMID 12226669]; USP39 (CORUM) [PMID 12226669]; VIRMA (CORUM) [PMID 12226669]; WBP11 (CORUM) [PMID 12226669]; WDR83 (CORUM) [PMID 11991638]; WTAP (CORUM) [PMID 12226669]; XAB2 (CORUM) [PMID 11991638, 12226669]; ZC3H3 (IntAct) [PMID 14681455, 31950173, 35048984]; ZCCHC7 (IntAct) [PMID 14681455, 21855801]; ZCCHC8 (IntAct/CORUM) [PMID 11991638, 14681455, 21855801, 27905398]; ZFC3H1 (IntAct) [PMID 14681455, 31950173, 35048984]; ZNF207 (CORUM) [PMID 12226669].